Organism: Homo sapiens
Source: Enrichr library TRANSFAC and JASPAR PWMs
Set type: genes with a predicted binding motif of a transcription factor near the promoter
Resource: http://jaspar.genereg.net/html/DOWNLOAD/

Genes (1438):
SEPTIN5, SEPTIN6, A1BG, AAMDC, ABCC12, ABCD1, ABCG1, ABHD14B, ABHD17C, ABHD18, ABITRAM, ABL2, ABRA, ACADSB, ACHE, ACKR1, ACP5, ACSM5, ACVR2B, ADAM22, ADAP1, ADAP2, ADAT3, ADCK5, ADD1,
ADGRB1, ADH5, ADIRF, ADORA3, ADRA1A, ADRA2C, ADSL, AFAP1L1, AFDN, AFTPH, AGAP3, AGBL2, AGFG1, AGPAT2, AGPAT3, AGPAT4, AGRN, AHNAK2, AIRIM, AK5, AKAP1, AKR1A1, AKTIP, ALDH1A3, ALDH3A1,
ALG14, ALPG, ALS2CL, ALX4, AMFR, AMPD1, AMPD3, AMZ1, ANG, ANGPT1, ANGPTL4, ANKAR, ANKRD26, ANKRD27, ANKRD37, ANOS1, AP1S3, APH1A, APH1B, APOA4, APOM, APP, AQP7, ARAP1, ARFGAP3,
ARHGAP22, ARHGAP26, ARHGAP33, ARHGAP45, ARHGAP8, ARHGEF1, ARHGEF35, ARHGEF40, ARHGEF5, ARID3A, ARID5B, ARPC1A, ARRB1, ARRDC1, ARSA, ASTN2, ASXL3, ATF3, ATG2A, ATP1A1, ATP5MC3, ATP6V0A2, ATP6V1E2, ATP6V1F, ATXN7L1,
AURKC, AVPI1, AXIN2, B3GNT9, B4GALNT2, B4GALT5, BACH1, BAIAP2, BAIAP3, BANP, BARX2, BASP1, BAZ1B, BCAR1, BCL2, BCL2A1, BCL2L11, BCL7B, BCL7C, BCL9, BCOR, BEND3, BHLHE41, BIRC7, BIRC8,
BLVRB, BMI1, BMPER, BNIP2, BNIP3, BOC, BOLL, BORCS7, BRD9, BRF2, BRI3, BRK1, BRSK2, BSG, BTRC, C11orf21, C11orf24, C11ORF48, C14orf93, C18orf32, C19orf38, C1orf198, C1QTNF2, C22orf15, C22orf23,
C3orf70, C5AR1, C8G, C8orf74, C9orf153, CABIN1, CABLES2, CACFD1, CACNA2D1, CACNA2D3, CACNB2, CACNB4, CACUL1, CALN1, CAMK2B, CAMKK1, CANX, CAPN9, CAPRIN1, CAPZB, CARD16, CARD9, CARHSP1, CARM1, CARMIL2,
CARNS1, CASK, CATSPERD, CBY1, CCAR1, CCDC106, CCDC125, CCDC144NL, CCDC57, CCDC62, CCDC68, CCDC87, CCDC92, CCNA1, CCNB2, CCND1, CCNK, CCNY, CCR7, CCS, CD200, CD7, CD72, CD99, CDC20,
CDC42BPB, CDC45, CDH24, CDH4, CDK10, CDK13, CDK6, CDKL3, CDKL5, CDNF, CDR2L, CDY2B, CELF1, CELF6, CELSR2, CENPB, CENPF, CENPO, CEP72, CES3, CES4A, CFAP100, CFAP20, CFAP70, CFAP74,
CFHR5, CGAS, CGB1, CGB2, CGREF1, CHAT, CHD3, CHD5, CHD8, CHID1, CHRD, CHRM1, CHRNA4, CHRNG, CHST12, CIAO3, CIMAP2, CITED1, CLCA4, CLIC4, CLP1, CLUL1, CMC1, CMIP, CMPK2,
CMTM1, CMTM3, CNOT4, CNPY1, CNPY3, CNST, CNTN3, COL12A1, COL18A1, COL9A3, COMMD10, COMMD4, COQ9, COX4I2, CPN2, CPNE5, CPTP, CRAT, CREBL2, CRHR1, CRIP1, CRLF3, CRMP1, CROCC, CRTAP,
CRYBB2, CRYZL1, CSAD, CSF2RA, CSHL1, CSNK1A1, CT62, CTBP2, CTDP1, CTDSPL, CTF1, CTNNA2, CTSA, CUL9, CUX1, CYB561A3, CYB5D1, CYB5R3, CYBC1, CYP1B1, CYP26A1, CYTH1, D2HGDH, DACT1, DAP,
DAZL, DBH, DBP, DCAF11, DCC, DCTN5, DDC, DDX11, DDX25, DDX42, DDX52, DDX6, DGAT1, DGCR2, DGCR8, DGKD, DGKG, DGKZ, DHX38, DIO3, DIPK1C, DIPK2A, DLGAP1, DLX3, DLX4,
DMRTA2, DNAJA3, DNAJC11, DNAJC18, DNAJC28, DNER, DNLZ, DNM2, DOC2A, DOCK9, DOHH, DPYS, DPYSL2, DPYSL3, DSN1, DTX2, DUSP8, DUT, DUX4L2, DUX4L3, DUX4L4, DUX4L5, DUX4L6, DUX4L7, DVL1,
DYNLL1, DYNLT2B, DYRK1A, DZANK1, ECHS1, EDF1, EEF1AKMT1, EEF1D, EFNA1, EFNB2, EGFLAM, EGLN2, EHD2, EHMT2, EID2B, EIF2AK2, EIF3G, EIF4E1B, EIF4G1, EIF5B, EIPR1, ELF4, ELP1, ELP5, ELP6,
EMC6, EML2, EN2, ENTPD1, EPB41L4A, EPG5, EPHA2, EPHA8, EPS8L1, EPS8L2, ERCC2, ERP29, ERVV-2, ESR1, ESX1, ETNK2, ETS1, ETV4, EVA1C, EVC, EVC2, EVL, EXTL2, FAABTP, FABP3,
FADD, FAM111A, FAM120A, FAM124A, FAM124B, FAM20C, FAM217B, FAM220A, FAM227B, FAM76A, FAM78A, FAM9B, FARP1, FASN, FBXL13, FBXL14, FBXO15, FBXO17, FBXO25, FBXO3, FBXW11, FBXW5, FGD3, FGF9, FGFR1OP2,
FGFRL1, FHL1, FKBP11, FLCN, FLI1, FLNA, FLNB, FLT4, FLVCR2, FN3K, FNBP4, FNDC4, FOXE1, FOXF1, FOXF2, FOXI1, FOXO1, FOXO4, FOXQ1, FRMD1, FRMD5, FRMPD2, FSCN2, FTMT, FXR2,
FZD7, FZR1, GAB4, GABPA, GABRA4, GAD1, GAL3ST2, GALE, GALK1, GALNT9, GAPVD1, GARS1, GATA2, GATA5, GCC2, GCM2, GDF10, GDPD1, GET1, GFRA1, GFUS, GGCX, GH1, GHSR, GINM1,
GLB1, GLE1, GLI4, GLMP, GLT6D1, GLYR1, GM2A, GMPPA, GMPPB, GNAL, GNAT1, GNB5, GNL3L, GORAB, GOT2, GP6, GPATCH4, GPN3, GPR153, GPR35, GPR4, GPR50, GPR6, GPRC5C, GPS1,
GPSM1, GPX4, GRAMD2B, GRAP, GRM8, GSE1, GSK3B, GSTM4, GSX2, GTF2H3, GTF2IRD1, GTF3C2, GUK1, GZMM, H2AC11, H2AC13, H2AC25, H2AZ2, H2BC21, HACL1, HAGHL, HAMP, HAP1, HAPSTR1, HCFC1R1,
HCRTR1, HDC, HEBP1, HECTD2, HELZ2, HGSNAT, HIC1, HILPDA, HIPK2, HLTF, HMG20B, HMGA1, HMGA2, HMOX2, HMX1, HNRNPC, HNRNPH1, HNRNPH2, HNRNPUL2, HOOK3, HOXA5, HOXA9, HOXD9, HPCAL1, HRAS,
HROB, HS3ST2, HS6ST3, HSD11B2, HSF1, HSPD1, HSPE1, HSPE1-MOBKL3, HYAL3, HYLS1, IAH1, ICOSLG, IER2, IFNLR1, IFT27, IFT54, IGF2, IGFBP3, IL5RA, IMMP2L, INAFM1, INSM1, INSM2, INSR, INTS4,
IP6K2, IPO11, IRAK1, IRF2BP2, IRS1, ISLR2, ISYNA1, ITGA3, ITGB1, JADE2, JDP2, JMJD8, JOSD1, KANK1, KASH5, KATNAL1, KATNB1, KBTBD11, KBTBD8, KCNA1, KCNA4, KCNA7, KCNAB2, KCND3, KCNH2,
KCNJ12, KCNJ18, KCNK13, KCNK2, KCNK9, KCNQ2, KCTD13, KDELR3, KHDRBS2, KIAA0040, KIAA0586, KIAA1217, KIF14, KIF1C, KIF21A, KIF26B, KIF2A, KIFC1, KIFC3, KISS1R, KLC2, KLF10, KLF2, KLHDC3, KLHL10,
KLHL18, KLHL2, KLK14, KREMEN2, KRT7, KRTAP27-1, KSR2, KTN1, KYAT1, L1CAM, LAP3, LARP7, LATS2, LCE3D, LCN1, LCORL, LEF1, LEMD1, LENEP, LETMD1, LHX3, LHX5, LHX9, LIN28A, LINC03040,
LINGO1, LIX1L, LMO3, LMTK2, LOC100131199, LOC100287428, LOC388630, LOC389333, LOC441869, LONP1, LOXHD1, LOXL3, LPAR2, LPCAT4, LRFN4, LRFN5, LRGUK, LRP12, LRP2, LRRC26, LRRC36, LRRC49, LRRC55, LRRC56, LRSAM1,
LSM10, LSM3, LSP1, LUC7L2, MAMSTR, MAN1C1, MANBA, MANEAL, MAP3K11, MAP3K8, MAP7D2, MAPKAP1, MAPKAPK3, MAPRE2, MATCAP2, MATR3, MAX, MBOAT1, MCHR1, MECOM, MEGF8, MEIS1, METRN, METTL21A, METTL26,
MEX3B, MFSD11, MFSD12, MGAT1, MGAT3, MGLL, MICAL1, MICALL1, MIIP, MINK1, MKNK2, MLX, MMACHC, MMP17, MMP23B, MMP25, MN1, MOB1B, MPST, MRFAP1L1, MRM3, MROH1, MROH8, MRPL11, MRPL45,
MRPL47, MRPS12, MRPS2, MRPS25, MSH3, MSH6, MT1F, MT1G, MT1H, MT1M, MT1X, MT2A, MTA1, MTCL2, MTG1, MTHFSD, MTMR12, MTSS2, MUC1, MUC20, MVB12B, MYO5A, MYRIP, MYT1L, MZT2B,
NAA38, NAA60, NANOS1, NAT14, NBEA, NBL1, NCAM2, NCKIPSD, NCOA7, NCOR1, NDEL1, NDRG1, NDUFA1, NDUFA13, NDUFA8, NDUFB2, NECAB3, NEIL2, NEK6, NEUROD2, NEXN, NFE2, NFIB, NFIX, NFKB2,
NGLY1, NHERF2, NHS, NIBAN2, NICOL1, NIFK, NIPA2, NKAIN3, NLRP2, NNAT, NOA1, NOL12, NOL7, NOTUM, NOVA1, NOX5, NOXA1, NOXO1, NPAS3, NPFF, NPNT, NR2F2, NR4A3, NREP, NRG3,
NRN1, NRXN2, NSD1, NTNG2, NTRK2, NTRK3, NUBP2, NUDT3, NUP50, ODAD2, OLIG3, OPCML, OPLAH, OPN1MW2, OPN4, OPRL1, OR2L13, OR3A2, ORAI2, OSBPL5, OSMR, OTOP2, OTP, OTX1, OVOL1,
OXLD1, P2RX6, P2RY6, PABPC4, PABPN1L, PACRG, PAICS, PAIP2, PAK4, PAK6, PALM2AKAP2, PALS1, PALS2, PAN2, PAOX, PARP10, PARVG, PASK, PATZ1, PAX5, PCBP4, PCDH10, PCSK5, PDCL3, PDE12,
PDE6B, PDE7A, PDGFA, PDGFB, PDIA4, PDPK1, PDYN, PDZD7, PDZK1IP1, PELI3, PELP1, PER3, PET117, PEX6, PFKFB2, PFKFB3, PFN1, PGAM5, PGCKA1, PGF, PGGT1B, PGM3, PGS1, PHF1, PHF11,
PHKA1, PHRF1, PIERCE2, PIGP, PIK3AP1, PIK3CD, PIP5K1A, PIP5K1B, PIP5KL1, PJVK, PKDCC, PKN1, PLA2G4B, PLAAT3, PLAG1, PLCB4, PLCL1, PLEKHA7, PLEKHG4, PLEKHN1, PLEKHO1, PLET1, PLIN2, PLXDC2, PLXNB1,
PMPCA, PNMA2, PNMA8B, PNPLA2, PNPLA6, PNPT1, POLE, POLE2, POLH, POLK, POLR1B, POLR2B, POLR3K, POMT1, PON3, PORCN, POTEB, POTEE, POTEG, POTEH, POTEM, POU2F2, POU3F2, POU4F3, PPARA,
PPAT, PPFIA2, PPM1A, PPM1M, PPME1, PPP1R13L, PPP1R1A, PPP1R1B, PPP2CA, PPP2R5A, PPP6R3, PQBP1, PRDM10, PRDM16, PRDX3, PREX1, PRKAA2, PRKCE, PRKCSH, PRKN, PRKX, PRMT1, PRMT7, PRMT8, PROK2,
PROM2, PROX1, PRPF6, PRR13, PRR16, PRR30, PRR34, PRR35, PRR7, PRSS8, PRXL2A, PSMA7, PSMB2, PSMG3, PTAFR, PTCH1, PTCHD1, PTPN6, PTPRA, PTPRD, PTPRM, PTPRS, PTPRT, PUDP, PUS1,
PUS3, PUSL1, PXDN, PXN, PYCR2, PYGB, PYM1, QRICH1, RAB2B, RAB33A, RAB35, RAB37, RAB40B, RAB40C, RAB5IF, RABGAP1L, RABL6, RAC2, RAC3, RAD17, RAD54L, RALYL, RANBP1, RAP1GAP2, RAPGEFL1,
RASD2, RASGRF1, RASGRP2, RASGRP4, RASSF6, RBAK, RBBP8NL, RBFA, RBFOX1, RBM6, RBMS3, RBPJL, RCCD1, RD3, RDH10, RETN, REV1, RFX8, RGL1, RGS14, RGS16, RGS7, RHBDD1, RHBDF1, RHBDL1,
RHOT1, RIMS2, RNASET2, RNF113B, RNF186, RNF213, RNF24, RNF34, RNF4, RNFT1, RNH1, ROR2, RPL12, RPL22L1, RPL24, RPL28, RPL3, RPL31, RPL7, RPN2, RPP14, RPS27, RPS27L, RPS6KA6, RRAGD,
RRAS2, RRP1, RSPH4A, RSPO4, RTL9, RTN2, RTN4RL1, RUNX2, S100A14, SALL1, SAMD10, SAMD4A, SAMD4B, SANBR, SAP25, SAR1A, SAR1B, SATB2, SCAMP4, SCN1B, SCN3B, SCN4A, SCN4B, SDC1, SDF4,
SDHB, SEC24D, SEMA6D, SERINC2, SERPINE2, SERTAD2, SET, SETX, SFMBT1, SFMBT2, SFTPB, SGK3, SH2D3C, SH3TC1, SHC3, SHE, SHKBP1, SHROOM1, SIAH3, SIGIRR, SIGLEC14, SIM2, SIVA1, SIX5, SLC12A6,
SLC18A3, SLC19A3, SLC22A16, SLC22A4, SLC24A4, SLC25A13, SLC25A23, SLC25A33, SLC29A1, SLC2A10, SLC2A8, SLC30A7, SLC31A2, SLC34A2, SLC35A1, SLC35D3, SLC35E2A, SLC37A4, SLC38A5, SLC39A3, SLC41A1, SLC44A2, SLC5A11, SLC66A1LP, SLC67A1,
SLC67A1-AS, SLC6A8, SLCO5A1, SLFN13, SMAD6, SMAD7, SMARCA4, SMARCD3, SMC3, SMG6, SMTNL2, SMURF1, SNAP29, SNAPC1, SNAPIN, SNRPG, SNU13, SOX11, SOX7, SP140L, SP5, SP7, SPACA3, SPACA4, SPAG7,
SPAG9, SPAST, SPATA18, SPATA31C2, SPESP1, SPOCK1, SPOP, SPRED2, SPRY2, SPSB3, SPTBN4, SRARP, SRCAP, SRMS, SSBP4, SSR4, SSX2B, ST20, ST3GAL4, STARD5, STAT3, STK11, STK17B, STK32C, STOML2,
STT3A, STX16, STX2, SUMO2, SUN2, SUPT3H, SVIL, SVOPL, SYN1, SYNGR1, SYNGR4, SYT7, SYT8, TACC2, TAF1C, TAF6L, TAFA5, TANGO6, TASL, TATDN3, TAX1BP3, TBC1D22A, TBC1D24, TBC1D26, TBC1D28,
TBC1D5, TBC1D8B, TBC1D9B, TBCC, TBK1, TBKBP1, TBX1, TBX3, TCEA3, TCF24, TCF25, TCF3, TCF7L1, TCF7L2, TEDC1, TEFM, TERF2, TESK1, TET2, TFAP2A, TFDP1, THADA, THEM6, THPO, THRA,
THRAP3, THRB, TIAM1, TIMM21, TIPE1, TIRAP, TK1, TKTL1, TLL2, TM9SF2, TMA7, TMC6, TMC7, TMED4, TMED5, TMEM101, TMEM107, TMEM116, TMEM120B, TMEM131L, TMEM132D, TMEM143, TMEM179, TMEM179B, TMEM184B,
TMEM185A, TMEM198, TMEM248, TMEM250, TMEM43, TMEM50A, TMEM52, TMEM74B, TMEM80, TMEM91, TMSB10, TMSB4X, TMSB4XP8, TNFRSF13B, TNFSF14, TNIP2, TNNT3, TNPO2, TNXB, TOP6BL, TPD52L2, TPPP3, TRAF3, TRAF7, TRAP1,
TRAPPC5, TRIAP1, TRIB1, TRIB2, TRIM60, TRIM71, TRIOBP, TRIP12, TRIR, TRIT1, TRMT61A, TRNT1, TRPV4, TRPV6, TSEN54, TSGA10, TSLIG3A, TSLIG3C, TSN, TSPAN4, TSPEAR, TSR3, TTC16, TTC21A, TTC9C,
TTI2, TTLL6, TTR, TTYH2, TTYH3, TUB, TUBB2B, TWF2, TXN2, TXNL4A, U2SURP, UAP1L1, UBAC1, UBAP1, UBE2O, UBE2Q1, UBE2QL1, UBE2V1, UBL5, UBTF, UCN2, UGCG, UHRF1, ULK3, UNC5C,
UNC93B1, UNKL, UPK3B, UQCC1, USP10, USP2, USP4, USP42, USP49, USP50, USP6NL, UTP11, UTY, VAC14, VAX2, VDAC2, VDAC3, VEGFA, VGF, VPREB3, VSTM1, VSTM2L, VWF, WARS1, WAS,
WDFY3, WDR49, WDR72, WDR83OS, WDR86, WFDC1, WIPF1, WNT2, WNT3A, WNT4, WNT5B, WNT6, WNT9A, WRNIP1, WT1, WWC2, WWOX, WWP2, XG, XKR8, YAP1, YBX2, YIPF6, YPEL1, YY1AP1,
ZAP70, ZBTB14, ZBTB16, ZBTB25, ZBTB3, ZBTB34, ZBTB49, ZBTB5, ZC3H3, ZC3H4, ZDHHC6, ZFAND6, ZFAT, ZFR, ZG16B, ZGPAT, ZGRF1, ZHX2, ZIC4, ZMYM3, ZMYND19, ZNF182, ZNF213, ZNF248, ZNF250,
ZNF311, ZNF331, ZNF417, ZNF425, ZNF454, ZNF467, ZNF470, ZNF493, ZNF497, ZNF503, ZNF513, ZNF516, ZNF575, ZNF579, ZNF581, ZNF595, ZNF596, ZNF605, ZNF607, ZNF628, ZNF639, ZNF664, ZNF664-FAM101A, ZNF677, ZNF74, ZNF768,
ZNF782, ZNF792, ZNF8, ZNF821, ZNF837, ZNF843, ZNG1A, ZNG1B, ZNG1C, ZNG1E, ZNG1F, ZXDC

Gene set: MTF1 (human)
